Transcription factor: Nfib (nuclear factor I/B)
Organism: Mus musculus
Source: TFLink, small- and large-scale evidence (part 2 of 3)

Targets, continued:
Gm20449, Gm20458, Gm20695, Gm20708, Gm20715, Gm21974, Gm21992, Gm26897, Gm26920, Gm26938, Gm26965, Gm27021, Gm27029, Gm28042, Gm28043, Gm28047, Gm28051, Gm28557, Gm28778, Gm29394, Gm29427, Gm29609, Gm2a, Gm3646, Gm37240,
Gm42674, Gm42791, Gm42878, Gm42957, Gm43552, Gm43720, Gm43738, Gm4791, Gm49342, Gm49486, Gm5082, Gm5113, Gm5148, Gm527, Gm5444, Gm5447, Gm5468, Gm5617, Gm6133, Gm6658, Gm7008, Gm826, Gm94, Gm973, Gm9903,
Gm9922, Gm9949, Gm9958, Gm9996, Gmcl1, Gmds, Gmeb1, Gmeb2, Gmfb, Gmfg, Gmip, Gmnn, Gmppa, Gmppb, Gmpr2, Gna11, Gna13, Gna14, Gna15, Gnai1, Gnai3, Gnao1, Gnaq, Gnas, Gnaz,
Gnb1l, Gnb2, Gnb3, Gne, Gng8, Gngt2, Gnl2, Gnl3, Gnpat, Gnpda1, Gnpda2, Gnptab, Gns, Golga2, Golga3, Golga4, Golga5, Golga7, Golgb1, Golim4, Golph3, Golph3l, Gon7, Gopc, Gorab,
Gorasp1, Gorasp2, Gosr1, Gosr2, Got1, Gpaa1, Gpalpp1, Gpam, Gpat4, Gpatch11, Gpatch2, Gpatch2l, Gpatch3, Gpatch8, Gpbp1l1, Gpc1, Gpc2, Gpc4, Gpc6, Gpcpd1, Gpd1l, Gpd2, Gper1, Gphn, Gpi1,
Gpld1, Gpn1, Gpn2, Gpn3, Gpnmb, Gpr107, Gpr108, Gpr137, Gpr146, Gpr155, Gpr160, Gpr180, Gpr19, Gpr35, Gpr37l1, Gpr62, Gpr88, Gprasp1, Gprasp3, Gprc5b, Gprc5c, Gprin1, Gprin3, Gpsm1, Gpt2,
Gpx1, Gpx2, Gpx4, Gramd1a, Gramd1b, Gramd2a, Gramd2b, Gramd4, Grb10, Grb14, Grb2, Grcc10, Grem1, Grep1, Grhl2, Grhpr, Grid2ip, Grip1, Grk3, Grk4, Grk5, Grk6, Grm8, Grn, Grpel1,
Grpel2, Grpr, Grsf1, Gsdma3, Gsdmd, Gse1, Gsg1l, Gsk3a, Gsk3b, Gskip, Gsn, Gspt1, Gss, Gsta4, Gstcd, Gstm1, Gstm6, Gstm7, Gsto1, Gstt3, Gstz1, Gsx1, Gtf2a1, Gtf2a2, Gtf2b,
Gtf2e1, Gtf2e2, Gtf2f1, Gtf2f2, Gtf2h2, Gtf2h3, Gtf2h5, Gtf2i, Gtf2ird1, Gtf3c2, Gtf3c3, Gtf3c4, Gtf3c5, Gtf3c6, Gtpbp1, Gtpbp10, Gtpbp2, Gtpbp3, Gtpbp4, Gtpbp6, Gtpbp8, Guca2a, Gucd1, Guf1, Guk1,
Gusb, Gxylt1, Gys1, Gzf1, Gzmk, H13, H1f2, H1f3, H1f4, H2ac10, H2ac11, H2ac13, H2ac15, H2ac18, H2ac20, H2ac22, H2ac23, H2ac4, H2ac6, H2ac7, H2ac8, H2aj, H2az1, H2az2, H2bc18,
H2bc22, H2bc27, H2bc3, H2bc4, H2bc7, H3-3a, H3c2, H4c1, H60c, H6pd, Habp2, Hacd1, Hacd2, Hace1, Hacl1, Hacl2, Hadh, Hadha, Hadhb, Hagh, Hamp2, Hap1, Hapln1, Hars1, Hars2,
Haus1, Haus3, Haus4, Haus5, Haus6, Haus8, Hbegf, Hbp1, Hbs1l, Hcar1, Hcfc1, Hcfc1r1, Hcfc2, Hcn4, Hdac11, Hdac4, Hdac5, Hdac7, Hdac8, Hdac9, Hddc2, Hdgf, Hdgfl2, Hdgfl3, Hdhd2,
Hdhd3, Hdlbp, Heatr1, Heatr3, Heatr5b, Heatr6, Hebp1, Hebp2, Heca, Hectd1, Hectd2, Hectd4, Helb, Hells, Helz2, Herc1, Herc2, Herpud1, Herpud2, Hes1, Hes6, Hexim2, Hey2, Hgh1, Hgsnat,
Hhat, Hhatl, Hibadh, Hibch, Hid1, Hif1an, Higd2a, Hikeshi, Hilpda, Hint1, Hint2, Hint3, Hip1, Hip1r, Hipk3, Hirip3, Hist1h2ap, Hivep1, Hivep2, Hivep3, Hjurp, Hk1, Hlf, Hltf, Hmbox1,
Hmces, Hmcn1, Hmg20b, Hmga1, Hmga2, Hmgb1, Hmgb2, Hmgcl, Hmgcr, Hmgcs1, Hmgn2, Hmgn3, Hmgn5, Hmgxb3, Hmgxb4, Hmmr, Hnrnpa0, Hnrnpa1, Hnrnpa2b1, Hnrnpa3, Hnrnpab, Hnrnpc, Hnrnpd, Hnrnpdl, Hnrnpf,
Hnrnph1, Hnrnph3, Hnrnpk, Hnrnpl, Hnrnpll, Hnrnpr, Hnrnpu, Hnrnpul1, Hnrnpul2, Hoga1, Homer1, Homer2, Homez, Hook1, Hook2, Hook3, Hopx, Hoxa1, Hoxa2, Hoxa5, Hoxa6, Hoxa7, Hoxb4, Hoxb5, Hoxb6,
Hoxb9, Hoxc13, Hoxc6, Hoxd1, Hoxd8, Hp1bp3, Hpcal1, Hpdl, Hpf1, Hps1, Hps3, Hr, Hras, Hrct1, Hrh1, Hrob, Hs2st1, Hs3st3b1, Hs6st1, Hsbp1, Hscb, Hsd11b2, Hsd17b11, Hsd17b12, Hsd17b2,
Hsd17b4, Hsdl1, Hsdl2, Hsf1, Hsf2bp, Hsf4, Hsp90aa1, Hsp90ab1, Hsp90b1, Hspa13, Hspa14, Hspa2, Hspa4, Hspa4l, Hspa5, Hspa8, Hspa9, Hspb1, Hspb2, Hspb6, Hspb8, Hspb9, Hspbap1, Hspbp1, Hspd1,
Hspe1, Hspg2, Hsph1, Htatsf1, Htr1b, Htr3a, Htra1, Htra2, Htra3, Hus1, Huwe1, Hvcn1, Hyal2, Hycc1, Hycc2, Hyi, Hykk, Hyls1, Hyou1, Hypk, Iapp, Iba57, Ibtk, Icam5, Ice1,
Icmt, Icosl, Id2, Id3, Id4, Idh1, Idh2, Idh3a, Idh3b, Idh3g, Idi1, Idnk, Ier2, Ier3ip1, Ier5l, Iffo2, Ifi27, Ifi27l2a, Ifi30, Ifi35, Ifi44, Ifitm10, Ifitm2, Ifnar1, Ifnar2,
Ifngr1, Ifnlr1, Ifrd1, Ift122, Ift140, Ift172, Ift20, Ift22, Ift25, Ift27, Ift38, Ift46, Ift52, Ift54, Ift57, Ift70b, Ift81, Ift88, Iftap, Igf1r, Igf2r, Igfals, Igfbp2, Igfbp3, Igfbp4,
Igfbp5, Ighmbp2, Igsf11, Igsf8, Igsf9, Igsf9b, Ik, Ikbkb, Ikbkg, Ikzf5, Il10rb, Il11ra1, Il13ra1, Il15, Il15ra, Il17b, Il17c, Il17rb, Il17rc, Il17rd, Il17re, Il18r1, Il1r1, Il1r2, Il1rap,
Il1rl2, Il20rb, Il22ra1, Il23a, Il24, Il4i1, Il4ra, Il6, Il6ra, Il6st, Ilf3, Ilk, Ilkap, Ilrun, Immp1l, Immp2l, Immt, Imp3, Imp4, Impa2, Impact, Impdh2, Inava, Incenp, Inf2,
Ing1, Ing2, Ing3, Ing5, Inha, Inhbb, Inhca, Inip, Inka1, Inka2, Ino80, Ino80b, Ino80d, Ino80e, Inpp1, Inpp4a, Inpp4b, Inpp5a, Inpp5d, Inpp5e, Inpp5k, Inppl1, Insig1, Insig2, Insm1,
Insr, Insrr, Ints10, Ints12, Ints14, Ints2, Ints3, Ints4, Ints5, Ints6, Ints6l, Ints7, Ints8, Ints9, Ip6k1, Ip6k2, Ipmk, Ipo11, Ipo13, Ipo4, Ipo5, Ipo9, Ippk, Iqank1, Iqcb1,
Iqcc, Iqce, Iqcg, Iqch, Iqgap1, Iqsec1, Iqsec2, Iqub, Irag1, Irak2, Irak3, Ireb2, Irf1, Irf2, Irf2bp1, Irf2bp2, Irf2bpl, Irf3, Irf5, Irf6, Irf9, Irgq, Irs1, Irs2, Irx1,
Irx2, Irx5, Isca1, Isca2, Iscu, Isg20, Isg20l2, Isl2, Ism1, Isoc1, Isoc2a, Isoc2b, Ist1, Isx, Isy1, Isyna1, Itch, Itfg2, Itga1, Itga2b, Itga4, Itga5, Itga8, Itgav, Itgb1bp1,
Itgb3bp, Itgb5, Itgb6, Itih4, Itm2b, Itm2c, Itpa, Itpk1, Itpkb, Itpkc, Itpr3, Itprid2, Itprip, Itpripl1, Itpripl2, Itsn1, Ivd, Ivns1abp, Iws1, Izumo4, Jade1, Jade2, Jag1, Jag2, Jak1,
Jak2, Jak3, Jarid2, Jazf1, Jdp2, Jkamp, Jmjd1c, Jmjd6, Jmjd7, Josd1, Jph1, Jph4, Jpt2, Jrk, Jtb, Jun, Junb, Jund, Jup, Kalrn, Kank2, Kansl1, Kansl2, Kansl3, Kars1,
Kat14, Kat2b, Kat5, Kat6a, Kat6b, Kat7, Kat8, Katna1, Katnal1, Katnb1, Katnbl1, Kazald1, Kazn, Kbtbd11, Kbtbd2, Kbtbd3, Kbtbd4, Kbtbd6, Kbtbd8, Kcna7, Kcnab1, Kcnab2, Kcnab3, Kcnb1, Kcnb2,
Kcnc3, Kcnc4, Kcnh1, Kcnh2, Kcnh3, Kcnh5, Kcnh6, Kcnh7, Kcnip2, Kcnip3, Kcnip4, Kcnj2, Kcnk1, Kcnk2, Kcnk5, Kcnmb4, Kcnn2, Kcnq3, Kcnt1, Kctd1, Kctd14, Kctd15, Kctd19, Kctd2, Kctd20,
Kctd21, Kctd3, Kctd5, Kctd6, Kctd7, Kctd9, Kdelr1, Kdelr3, Kdf1, Kdg4, Kdm1a, Kdm1b, Kdm2b, Kdm3a, Kdm4a, Kdm4c, Kdm4d, Kdm5a, Kdm5b, Kdsr, Keap1, Khdc4, Khdrbs1, Khk, Khnyn,
Khsrp, Kiaa0100, Kiaa0895, Kiaa1522, Kidins220, Kif11, Kif13a, Kif13b, Kif15, Kif16b, Kif18a, Kif19a, Kif21a, Kif21b, Kif23, Kif24, Kif26b, Kif2a, Kif2c, Kif3a, Kif3c, Kif4, Kif5b, Kif6, Kif9,
Kifap3, Kifbp, Kifc2, Kifc3, Kifc5b, Kirrel1, Kirrel2, Kiss1r, Kiz, Klc1, Klc3, Klc4, Klf10, Klf11, Klf13, Klf16, Klf2, Klf3, Klf4, Klf5, Klf7, Klf9, Klhdc10, Klhdc3, Klhdc4,
Klhdc7a, Klhdc8a, Klhdc8b, Klhl10, Klhl11, Klhl12, Klhl15, Klhl18, Klhl2, Klhl21, Klhl23, Klhl24, Klhl25, Klhl26, Klhl28, Klhl29, Klhl35, Klhl36, Klhl38, Klhl7, Klhl9, Klk10, Kmt2a, Kmt2b, Kmt2d,
Kmt2e, Kmt5a, Kmt5c, Knl1, Knstrn, Kntc1, Kplce, Kpna2, Kpna3, Kpnb1, Krit1, Krr1, Krt14, Krt15, Krt17, Krt2, Krt28, Krt32, Krt33a, Krt4, Krt42, Krt80, Krt83, Krtap10-31, Krtap17-1,
Krtap24-1, Krtap5-4, Krtcap2, Krtcap3, Krtdap, Ksr1, Kxd1, Ky, L1cam, L2hgdh, L3hypdh, L3mbtl1, Lactb, Lactb2, Lad1, Lama3, Lama4, Lama5, Lamb1, Lamb2, Lamb3, Lamc1, Lamc2, Lamc3, Lamp1,
Lamp2, Lamtor1, Lamtor2, Lamtor3, Lancl2, Lao1, Lap3, Laptm4a, Laptm4b, Large1, Large2, Larp1, Larp1b, Larp4b, Larp7, Lars1, Lars2, Las1l, Lasp1, Lats2, Lbh, Lbhd1, Lbp, Lbr, Lcat,
Lcn5, Lcn9, Lcorl, Lctl, Ldb1, Ldb2, Ldha, Ldhd, Ldlr, Ldlrad3, Ldlrap1, Lemd2, Leng9, Leo1, Leprot, Letm1, Letm2, Lfng, Lgals1, Lgals12, Lgals3, Lgals3bp, Lgals7, Lgals8, Lgals9,
Lgi1, Lgi3, Lgi4, Lgr4, Lgr5, Lgr6, Lhfpl1, Lhfpl2, Lhfpl6, Lhfpl7, Lhx1, Lhx2, Lhx3, Lhx4, Lhx9, Lias, Lifr, Lig1, Lig4, Lima1, Limd1, Limd2, Limk1, Limk2, Lims1,
Lin37, Lin52, Lin54, Lin7b, Lin7c, Lingo1, Lingo2, Lins1, Lipa, Lipe, Lipk, Lipm, Lipn, Lipt2, Litaf, Litafd, Lix1l, Llgl1, Llgl2, Llph, Lman1, Lmbr1, Lmbr1l, Lmbrd1, Lmcd1,
Lmf1, Lmln, Lmna, Lmnb1, Lmnb2, Lmo1, Lmo4, Lmo7, Lmtk2, Lnpep, Lnpk, Lnx1, Lnx2, Lonp1, Lonrf1, Lonrf2, Loxl1, Lpar1, Lpar2, Lpar3, Lpcat1, Lpcat2, Lpcat3, Lpcat4, Lpgat1,
Lpin1, Lrat, Lratd1, Lrba, Lrch1, Lrch3, Lrch4, Lrfn4, Lrfn5, Lrguk, Lrif1, Lrig1, Lrig2, Lrig3, Lrmda, Lrp1, Lrp11, Lrp5, Lrpap1, Lrpprc, Lrr1, Lrrc1, Lrrc10b, Lrrc14, Lrrc14b,
Lrrc15, Lrrc24, Lrrc26, Lrrc27, Lrrc28, Lrrc31, Lrrc36, Lrrc38, Lrrc4, Lrrc40, Lrrc41, Lrrc42, Lrrc45, Lrrc46, Lrrc47, Lrrc49, Lrrc51, Lrrc52, Lrrc56, Lrrc61, Lrrc71, Lrrc72, Lrrc75a, Lrrc75b, Lrrc8a,
Lrrc8b, Lrrc8d, Lrrc8e, Lrrcc1, Lrrfip1, Lrriq3, Lrriq4, Lrrk1, Lrrn3, Lrrn4cl, Lrsam1, Lsg1, Lsm1, Lsm10, Lsm11, Lsm12, Lsm14a, Lsm14b, Lsm3, Lsm4, Lsm5, Lsm6, Lsm7, Lsm8, Lsp1,
Lsr, Lss, Lta, Ltb4r1, Ltb4r2, Ltbp1, Ltbp2, Ltbp4, LTO1, Ltv1, Luc7l2, Lurap1l, Ly6e, Ly6g6g, Ly96, Lyar, Lypd1, Lypd3, Lypd6, Lypd8l, Lypla2, Lyrm1, Lyrm4, Lyrm7, Lyrm9,
Lysmd1, Lysmd2, Lysmd3, Lysmd4, Lyst, Lyzl4, Lzic, Lztfl1, Lztr1, Lzts2, M6pr, Macf1, Macir, Maco1, Macrod1, Macrod2, Mad1l1, Mad2l1, Mad2l1bp, Mad2l2, Madcam1, Madd, Maea, Maf, Maf1,
Mafb, Maff, Mafg, Mafk, Mageb3, Maged1, Maged2, Mageh1, Magi1, Magi2, Magi3, Magohb, Magt1, Maip1, Mak16, Malsu1, Malt1, Mamdc4, Maml1, Maml3, Mamld1, Mamstr, Man1a, Man1b1, Man1c1,
Man2a2, Man2b1, Man2b2, Man2c1, Manba, Manea, Mansc1, Maoa, Map1lc3a, Map1lc3b, Map2, Map2k2, Map2k3, Map2k4, Map2k5, Map2k6, Map2k7, Map3k1, Map3k10, Map3k11, Map3k12, Map3k14, Map3k2, Map3k20, Map3k21,
Map3k3, Map3k5, Map3k6, Map3k7, Map3k8, Map3k9, Map4, Map4k1, Map4k2, Map4k4, Map6, Map7, Map7d1, Map9, Mapda, Mapk1, Mapk10, Mapk14, Mapk15, Mapk1ip1l, Mapk3, Mapk6, Mapk7, Mapk8, Mapk8ip3,
Mapk9, Mapkap1, Mapkapk2, Mapkapk3, Mapkapk5, Mapkbp1, Mapre2, Mapt, Marchf3, Marchf4, Marchf6, Marf1, Mark2, Mark3, Mark4, Mars2, Marveld1, Maskbp3, Mast1, Mast3, Mast4, Mastl, Mat2a, Mat2b, Matcap1,
Matn3, Matn4, Matr3, Mau2, Mavs, Max, Mb21d2, Mbd2, Mbd3, Mbd4, Mbd5, Mbd6, Mbip, Mblac2, Mbnl1, Mbnl2, Mboat7, Mbp, Mbtd1, Mbtps1, Mbtps2, Mcam, Mcat, Mcc, Mccc1,
Mccc2, Mcf2l, Mcfd2, Mcidas, Mcl1, Mcm10, Mcm2, Mcm3, Mcm4, Mcm6, Mcm7, Mcm8, Mcmbp, Mcoln1, Mcrip2, Mcrs1, Mcts2, Mcu, Mcub, Mcur1, Mdc1, Mdfic, Mdga1, Mdga2, Mdh2,
Mdm2, Mdm4, Mdn1, Mdp1, Me1, Me2, Me3, Mea1, Meaf6, Mecom, Mecp2, Mecr, Med1, Med11, Med13, Med13l, Med14, Med15, Med17, Med18, Med22, Med24, Med25, Med26, Med27,
Med28, Med29, Med31, Med4, Med6, Med8, Med9, Medag, Mef2a, Mef2d, Megf8, Megf9, Meig1, Meis1, Meis2, Meltf, Memo1, Men1, Mepce, Mertk, Mesd, Metap1d, Metap2, Metrnl, Mettl1,
Mettl13, Mettl14, Mettl15, Mettl16, Mettl18, Mettl21a, Mettl23, Mettl25, Mettl25b, Mettl4, Mettl8, Mex3b, Mex3c, Mfap1a, Mfap1b, Mfap3l, Mfge8, Mfhas1, Mfn1, Mfng, Mfsd11, Mfsd12, Mfsd2b, Mfsd6, Mfsd8,
Mga, Mgat1, Mgat4a, Mgat4b, Mgat4c, Mgat5, Mgme1, Mgmt, Mgp, Mgst1, Mgst3, Mia3, Mib1, Mib2, Mical1, Mical2, Micall2, Micos10, Micos13, Micu2, Mid1ip1, Mid2, Mideas, Midn, Mief1,
Mief2, Mien1, Mier1, Mif, Mill1, Mims1, Mims2, Mindy1, Mindy2, Mindy3, Mindy4, Minpp1, Mis12, Misp, Misp3, Mitd1, Mitf, Mix23, Mkks, Mkln1, Mknk2, Mkx, Mlec, Mlf1, Mlf2,
Mlh1, Mlkl, Mllt1, Mllt10, Mllt11, Mllt3, Mlph, Mlxip, Mlxipl, Mlycd, Mmaa, Mmab, Mmachc, Mmadhc, Mmd, Mme, Mmgt1, Mmgt2, Mmp14, Mmp16, Mmp2, Mmp28, Mms19, Mms22l, Mmut,
Mnd1, Mns1, Mnt, Mob1a, Mob1b, Mob2, Mob3a, Mob3b, Mob3c, Mob4, Mocs1, Mocs2, Mocs3, Mon1a, Mon1b, Mon2, Morc2a, Morc3, Morf4l1, Morf4l2, Morn1, Morn2, Morn4, Morn5, Mospd3,
Mov10, Mpc1, Mpc2, Mpdu1, Mphosph10, Mphosph6, Mphosph9, Mplkip, Mpnd, Mpp1, Mpp2, Mpp3, Mpp7, Mppe1, Mpped2, Mpst, Mpv17, Mpv17l, Mpz, Mpzl1, Mpzl3, Mras, Mrc1, Mre11a, Mreg,
Mrgbp, Mrgpre, Mrgprf, Mri1, Mrln, Mrm1, Mrm2, Mrm3, Mroh1, Mroh2a, Mroh4, Mrpl1, Mrpl10, Mrpl12, Mrpl13, Mrpl14, Mrpl15, Mrpl17, Mrpl18, Mrpl2, Mrpl20, Mrpl21, Mrpl24, Mrpl28, Mrpl3,
Mrpl30, Mrpl32, Mrpl34, Mrpl37, Mrpl38, Mrpl39, Mrpl41, Mrpl42, Mrpl44, Mrpl45, Mrpl49, Mrpl50, Mrpl51, Mrpl53, Mrpl55, Mrpl57, Mrpl58, Mrpl9, Mrps14, Mrps15, Mrps16, Mrps17, Mrps18a, Mrps18b, Mrps2,
Mrps21, Mrps22, Mrps26, Mrps27, Mrps28, Mrps31, Mrps33, Mrps34, Mrps5, Mrps6, Mrrf, Mrs2, Mrtfa, Mrtfb, Mrto4, Msantd3, Msh6, Msi1, Msl1, Msl2, Msl3l2, Msmo1, Msrb1, Mst1r, Msto1,
Msx1, Msx3, Mt1, Mt3, Mta2, Mtap, Mtarc2, Mtbp, Mtch1, Mtch2, Mtcl1, Mtcl2, Mtcp1, Mtdh, Mterf2, Mterf3, Mterf4, Mtf1, Mtf2, Mtfp1, Mtfr1, Mtfr1l, Mtg1, Mtg2, Mthfd1,
Mthfd1l, Mthfd2l, Mthfr, Mtif2, Mtif3, Mtln, Mtm1, Mtmr10, Mtmr11, Mtmr12, Mtmr14, Mtmr6, Mtmr9, Mtnap1, Mto1, Mtpn, Mtr, Mtres1, Mtrex, Mtrf1, Mtrf1l, Mtss1, Mtss2, Mttp, Mturn,
Mtus1, Mtx1, Mtx2, Muc1, Muc15, Muc5b, Mus81, Mutyh, Mvd, Mvk, Mxd1, Mxd3, Mxd4, Mxi1, Mxra8, Mybbp1a, Mybl2, Myc, Mycbp, Mycbp2, Mycl, Mycn, Myd88, Mydgf, Myh10,
Myh13, Myh14, Myh9, Myl12a, Myl12b, Myl3, Myl4, Myl6, Myl9, Mylip, Mylk3, Myo10, Myo15b, Myo18a, Myo19, Myo1c, Myo1d, Myo1e, Myo1h, Myo5a, Myo6, Myo7a, Myo9a, Myo9b, Myom3,
Mypop, Myrf, Mysm1, Myt1, Mzf1, Mzt2, N4bp2, N4bp2l2, N4bp3, Naa10, Naa12, Naa15, Naa16, Naa25, Naa30, Naa35, Naa38, Naa40, Naa50, Naa60, Nab1, Nab2, Nabp1, Nabp2, Naca,
Nacc1, Nacc2, Nadk, Nadk2, Nadsyn1, Nae1, Naf1, Naga, Nagk, Naglu, Nampt, Nanos1, Nanos2, Nans, Nap1l1, Nap1l4, Napa, Napb, Napepld, Napg, Naprt, Narf, Nars1, Nars2, Nat10,
Nat8f1, Nat9, Nav2, Nav3, Naxd, Naxe, Nbas, Nbeal1, Nbeal2, Nbl1, Nbr1, Ncam1, Ncapd2, Ncapg2, Ncaph, Ncaph2, Ncbp1, Ncbp2, Ncbp2as2, Ncdn, Nceh1, Nck1, Nck2, Nckap5, Nckap5l,
Ncln, Ncmap, Ncoa2, Ncoa4, Ncoa5, Ncoa7, Ncor2, Ncs1, Ncstn, Ndc80, Nde1, Ndel1, Ndor1, Ndrg1, Ndrg3, Ndst2, Ndufa10, Ndufa11, Ndufa12, Ndufa13, Ndufa2, Ndufa3, Ndufa5, Ndufa6, Ndufa7,
Ndufa9, Ndufaf3, Ndufaf4, Ndufaf5, Ndufaf7, Ndufaf8, Ndufb2, Ndufb3, Ndufb4, Ndufb5, Ndufb6, Ndufb7, Ndufb8, Ndufb9, Ndufc1, Ndufs3, Ndufs4, Ndufs5, Ndufs6, Ndufs7, Ndufs8, Ndufv1, Ndufv2, Ndufv3, Necab2,
Necap1, Necap2, Nectin1, Nectin3, Nectin4, Nedd1, Nedd4, Nedd4l, Nedd8, Neil1, Nek1, Nek11, Nek2, Nek4, Nek8, Nek9, Nelfa, Nelfb, Nemf, Nemp1, Nemp2, Net1, Neu2, Neurl1a, Neurl2,
Neurl4, Neurod4, Neurog1, Nexn, Nf1, Nf2, Nfat5, Nfatc2, Nfatc2ip, Nfatc3, Nfe2l1, Nfe2l2, Nfia, Nfib, Nfic, Nfil3, Nfix, Nfkb1, Nfkb2, Nfkbia, Nfkbid, Nfkbie, Nfkbiz, Nfrkb, Nfs1,
Nfu1, Nfx1, Nfxl1, Nfya, Nfyb, Nfyc, Ngdn, Ngef, Ngf, Nhlrc1, Nhlrc2, Nhlrc3, Nhp2, Nhsl1, Niban1, Niban2, Niban3, Nif3l1, Ninj1, Ninj2, Nipa2, Nipal2, Nipal3, Nipbl, Nipsnap2,
Nipsnap3a, Nisch, Nit1, Nit2, Nkain1, Nkap, Nkd1, Nkg7, Nkiras1, Nkiras2, Nkpd1, Nktr, Nkx2-1, Nlgn2, Nlk, Nln, Nlrc3, Nlrx1, Nme1, Nme2, Nme5, Nme6, Nme7, Nmnat1, Nmnat2,
Nmnat3, Nmral1, Nmrk1, Nmt2, Nnt, Noa1, Noc4l, Noct, Nod1, Nod2, Nol11, Nol12, Nol3, Nol4, Nol4l, Nol6, Nol7, Nol8, Nono, Nop10, Nop14, Nop16, Nop58, Nop9, Nopchap1,
Nos1ap, Nosip, Nova1, Noxo1, Npas2, Npas4, Npat, Npc1, Npc2, Npcd, Npdc1, Nphp3, Nphp4, Nphs1, Npl, Npm1, Nprl2, Nptxr, Nqo1, Nr0b2, Nr1d1, Nr1d2, Nr1h2, Nr1h3, Nr2c1,
Nr2c2, Nr2f1, Nr2f6, Nr3c2, Nr4a1, Nr4a2, Nr4a3, Nr6a1, Nradd, Nrarp, Nras, Nrbp1, Nrbp2, Nrde2, Nrep, Nrip1, Nrip3, Nrn1l, Nrp2, Nrsn1, Nrtn, Nrxn2, Nsa2, Nsd2, Nsd3,
Nsdhl, Nsf, Nsfl1c, Nsg2, Nsl1, Nsmce1, Nsmce2, Nsmce3, Nsmce4a, Nsmf, Nsrp1, Nsun2, Nsun3, Nsun4, Nsun5, Nsun6, Nsun7, Nt5c, Nt5c2, Nt5c3, Nt5c3b, Nt5dc1, Nt5dc2, Nt5dc3, Nt5e,
Nt5m, Ntan1, Ntaq1, Ntf5, Ntmt1, Ntn3, Ntng2, Ntpcr, Ntrk3, Nuak1, Nuak2, Nub1, Nubp1, Nubp2, Nubpl, Nucb2, Nucks1, Nucleolin, Nudcd1, Nudcd2, Nudcd3, Nudt1, Nudt16l1, Nudt18, Nudt19,
Nudt2, Nudt21, Nudt22, Nudt4, Nudt5, Nudt8, Nudt9, Nuf2, Nufip1, Nufip2, Nuggc, Numa1, Numb, Numbl, Nup107, Nup133, Nup153, Nup155, Nup188, Nup205, Nup210, Nup214, Nup35, Nup42, Nup50,
Nup54, Nup58, Nup85, Nup93, Nupr1, Nupr2, Nus1, Nusap1, Nutf2, Nvl, Nwd1, Nxf1, Nxn, Nxpe3, Nxt1, Nxt2, Nyap1, Nyap2, Oard1, Oasl1, Oat, Oaz1, Oaz2, Obi1, Obsl1,
Ocel1, Ociad1, Ociad2, Ocln, Ocrl, Ocstamp, Odad1, Odad3, Odad4, Odc1, Odf2l, Odr4, Ofd1, Oga, Ogdh, Ogfod1, Ogfod2, Ogfrl1, Ogg1, Ogt, Oip5, Olfm1, Olfml2b, Oma1, Omp,
Onecut2, Opa1, Opa3, Ophn1, Oplah, Opn1sw, Opn3, Optn, Or10ak9, Orai1, Orai3, Orc1, Orc2, Orc3, Orc4, Orc5, Orc6, Ormdl1, Ormdl2, Ormdl3, Os9, Osbp, Osbp2, Osbpl10, Osbpl1a,
Osbpl2, Osbpl3, Osbpl5, Osbpl6, Osbpl8, Osbpl9, Oser1, Osgep, Osgin1, Osmr, Ost4, Ostf1, Ostm1, Otop1, Otop2, Otub1, Otub2, Otud1, Otud4, Otud5, Otud6b, Otud7b, Otulinl, Ovol1, Ovol2,
Oxa1l, Oxct1, Oxnad1, Oxsm, Oxsr1, P2rx7, P2ry1, P2ry2, P3h1, P3h2, P3h4, P4ha1, P4ha2, P4hb, Pa2g4, Pabir1, Pabir2, Pabpc1, Pabpc1l, Pabpn1, Pacc1, Pacs1, Pacsin3, Padi1, Paf1,
Pafah1b1, Pafah1b2, Pafah1b3, Pafah2, Pag1, Pagr1a, Pagr1b, Paics, Paip1, Paip2, Paip2b, Pak4, Pak6, Pakap, Palb2, Palld, Palm3, Palmd, Pam, Pan3, Pank2, Pank3, Pank4, Panx1, Paox,
Papln, Papola, Papss2, Paqr3, Paqr4, Paqr6, Pard3, Pard6a, Pard6b, Parg, Parl, Parm1, Parp10, Parp2, Parp3, Parp4, Parp6, Parp8, Pars2, Parva, Pask, Pate2, Patz1, Pawr, Pax6,
Paxbp1, Paxip1, Paxx, Pbdc1, Pbk, Pbld1, Pbld2, Pbx1, Pbx3, Pcbd1, Pcbd2, Pcbp1, Pcbp2, Pcbp3, Pcca, Pccb, Pcdh1, Pcdh10, Pcdh12, Pcdh17, Pcdh18, Pcdh7, Pcdh9, Pcdhgc3, Pcdhgc4,
Pced1a, Pcf11, Pcgf1, Pcgf2, Pcgf3, Pcgf5, Pcid2, Pcif1, Pcm1, Pcmtd1, Pcmtd2, Pcna, Pcnp, Pcnt, Pcnx3, Pcnx4, Pcsk2, Pcsk4, Pcsk5, Pcsk6, Pctp, Pcx, Pcyox1, Pcyox1l, Pcyt1a,
Pdap1, Pdcd10, Pdcd11, Pdcd2l, Pdcd4, Pdcd5, Pdcd6, Pdcd7, Pdcl, Pdcl3, Pde12, Pde1c, Pde4b, Pde4d, Pde4dip, Pde6d, Pde7a, Pde7b, Pde8a, Pdf, Pdgfa, Pdgfb, Pdgfra, Pdgfrl, Pdhb,
Pdia3, Pdia4, Pdia5, Pdk1, Pdk2, Pdk3, Pdk4, Pdlim1, Pdlim2, Pdlim4, Pdlim5, Pdlim7, Pdp1, Pdp2, Pdpk1, Pdpr, Pdrg1, Pds5a, Pds5b, Pdss1, Pdss2, Pdxdc1, Pdxk, Pdxp, Pdzd11,
Pdzd2, Pdzd7, Pdzd8, Pdzk1ip1, Pdzrn3, Pdzrn4, Pea15a, Peak1, Pear1, Pebp1, Pecr, Peds1, Pef1, Peg3, Peli1, Peli3, Pelo, Pelp1, Pemt, Pepf, Per1, Per2, Perp, Pet100, Pet117,
Pex1, Pex10, Pex11b, Pex11g, Pex12, Pex13, Pex16, Pex26, Pex6, Pfas, Pfdn1, Pfdn2, Pfdn4, Pfdn5, Pfkfb1, Pfkfb2, Pfkfb3, Pfkfb4, Pfkl, Pfkm, Pfkp, Pfn1, Pfn2, Pfn4, Pgam1,
Pgam5, Pgap1, Pgap2, Pgap3, Pgap4, Pgbd1, Pgbd5, Pgk1, Pgls, Pgm2l1, Pgm3, Pgm5, Pgp, Pgrmc2, Pgs1, Phactr1, Phactr2, Phactr3, Phactr4, Phax, Phb2, Phc2, Phc3, Pheta1, Pheta2,
Phf1, Phf12, Phf14, Phf19, Phf21a, Phf23, Phf3, Phf5a, Phf7, Phf8, Phgdh, Phip, Phkg2, Phlda1, Phlda2, Phlda3, Phldb1, Phldb3, Phlpp1, Phlpp2, Phospho1, Phospho2, Phpt1, Phrf1, Phtf2,
Phyh, Phyhd1, Phykpl, Pi4k2a, Pi4ka, Pi4kb, Pianp, Pias3, Pias4, Picalm, Pick1, Pidd1, Pierce2, Piezo2, Piga, Pigc, Pigf, Pigh, Pigl, Pigm, Pign, Pigo, Pigp, Pigq, Pigr,
Pigs, Pigu, Pigv, Pigw, Pigx, Pigyl, Pigz, Pih1d1, Pih1d2, Pik3c2a, Pik3c2b, Pik3c2g, Pik3c3, Pik3ca, Pik3cb, Pik3ip1, Pik3r1, Pik3r2, Pik3r3, Pim3, Pin1, Pin4, Pinlyp, Pinx1, Pip4k2a,
Pip4k2c, Pip4p1, Pip5k1a, Pip5k1c, Pipox, Pisd, Pithd1, Pitpna, Pitpnb, Pitpnc1, Piwil2, Pja2, Pjvk, Pkd1, Pkd2, Pkdcc, Pkia, Pkm, Pkmyt1, Pkn2, Pkn3, Pknox1, Pknox2, Pkp1, Pkp3,
Pkp4, Pla2g2c, Pla2g2f, Pla2g3, Pla2g4b, Pla2g6, Plaa, Plaat1, Plag1, Plat, Plau, Plbd1, Plcb4, Plcd1, Plcd3, Plcg1, Plcg2, Plch2, Plcl1, Plcl2, Plcxd1, Plcxd2, Pld1, Pld3, Pld5,
Plec, Plek2, Plekha1, Plekha4, Plekha6, Plekha7, Plekha8, Plekhb1, Plekhb2, Plekhd1, Plekhf1, Plekhg1, Plekhg2, Plekhg5, Plekhg6, Plekhh3, Plekhj1, Plekhm1, Plekhm2, Plgrkt, Plin3, Plk3, Plk4, Plk5, Plpp1,
Plpp3, Plpp5, Plpp6, Plppr2, Plrg1, Pls1, Pls3, Plscr3, Plxna2, Plxnb1, Plxnb2, Plxnb3, Plxnd1, Pm20d2, Pmaip1, Pmf1, Pml, Pmm1, Pmm2, Pmp22, Pms1, Pms2, Pnisr, Pnkd, Pnliprp1,
Pno1, Pnp, Pnpla6, Pnpla7, Pnpla8, Pnpo, Pnpt1, Pnrc1, Pnrc2, Poc1a, Poc5, Podn, Pof1b, Pofut2, Pogk, Poglut2, Pogz, Pola1, Pola2, Pold1, Pold2, Pold3, Poldip2, Poldip3, Pole,
Pole2, Pole3, Pole4, Polg, Polg2, Polh, Poli, Polk, Polm, Poln, Polq, Polr1a, Polr1b, Polr1c, Polr1d, Polr1e, Polr1f, Polr1g, Polr1h, Polr1has, Polr2a, Polr2b, Polr2c, Polr2d, Polr2e,
Polr2h, Polr2i, Polr2j, Polr2k, Polr2l, Polr2m, Polr3a, Polr3c, Polr3d, Polr3f, Polr3g, Polr3gl, Polr3h, Polr3k, Polrmt, Pomgnt1, Pomgnt2, Pomp, Pomt1, Pon2, Pon3, Pop4, Pop5, Pop7, Popdc3,
Por, Postn, Pot1a, Pou2f1, Pou2f2, Pou3f1, Ppa1, Ppa2, Ppan, Ppargc1a, Ppat, Ppdpf, Ppfia1, Ppfia3, Ppfia4, Ppfibp2, Ppia, Ppib, Ppie, Ppig, Ppih, Ppil1, Ppil3, Ppil4, Ppil6,
Ppip5k1, Ppl, Ppm1a, Ppm1b, Ppm1d, Ppm1g, Ppm1h, Ppm1k, Ppm1l, Ppme1, Ppox, Ppp1cb, Ppp1cc, Ppp1r10, Ppp1r11, Ppp1r12a, Ppp1r12b, Ppp1r12c, Ppp1r13l, Ppp1r14a, Ppp1r14b, Ppp1r15a, Ppp1r15b, Ppp1r16a, Ppp1r1b,
Ppp1r2, Ppp1r21, Ppp1r3c, Ppp1r3d, Ppp1r3e, Ppp1r42, Ppp1r7, Ppp1r8, Ppp1r9b, Ppp2ca, Ppp2cb, Ppp2r1a, Ppp2r1b, Ppp2r2d, Ppp2r3a, Ppp2r3c, Ppp2r3d, Ppp2r5a, Ppp2r5c, Ppp2r5d, Ppp3ca, Ppp3cb, Ppp4c, Ppp4r1, Ppp4r3a,
Ppp4r3b, Ppp5c, Ppp6c, Ppp6r1, Pprc1, Ppwd1, Pqbp1, Pradc1, Prc1, Prcc, Prcp, Prdm1, Prdm10, Prdm11, Prdm15, Prdm16, Prdm2, Prdm9, Prdx2, Prdx5, Prdx6, Preb, Prelid1, Prelid3b, Prelp,
Prep, Prepl, Prex1, Prickle1, Prickle2, Prickle3, Prim2, Prima1, Primpol, Prkaa2, Prkab1, Prkab2, Prkacb, Prkag1, Prkag2, Prkag3, Prkar1a, Prkca, Prkcd, Prkce, Prkch, Prkci, Prkcq, Prkcsh, Prkcz,
Prkdc, Prkn, Prkra, Prkrip1, Prkx, Prlr, Prmt6, Prmt7, Prmt9, Prn, Prnp, Proca1, Procr, Prodh2, Prom2, Prorp, Prorsd1, Proser1, Proser2, Proser3, Prpf18, Prpf19, Prpf3, Prpf31, Prpf38a,
Prpf38b, Prpf39, Prpf4, Prpf40b, Prpf4b, Prpf6, Prpsap2, Prr12, Prr13, Prr14, Prr14l, Prr18, Prrc1, Prrc2b, Prrc2c, Prrg1, Prrg2, Prrg3, Prss12, Prss16, Prss36, Prss53, Prss8, Prune1, Prune2,
Prxl2a, Prxl2b, Psap, Psapl1, Psat1, Psd3, Psd4, Psen2, Psip1, Pskh1, Psma1, Psma2, Psma3, Psma4, Psma5, Psma6, Psma7, Psmb1, Psmb2, Psmb3, Psmb5, Psmb6, Psmc1, Psmc2, Psmc3,
Psmc4, Psmc5, Psmc6, Psmd10, Psmd12, Psmd14, Psmd2, Psmd3, Psmd4, Psmd5, Psmd6, Psmd7, Psmd8, Psmd9, Psme1, Psme2, Psme3ip1, Psme4, Psmf1, Psmg2, Psmg3, Pspc1, Psph, Psrc1, Pstk,
Ptbp1, Ptcd1, Ptcd2, Ptcd3, Ptch1, Ptdss2, Pten, Pter, Ptgds, Ptger1, Ptger4, Ptges, Ptges3, Ptges3l, Ptgr2, Ptgr3, Ptgs1, Ptgs2, Pth2r, Ptk2, Ptk2b, Ptma, Ptms, Ptov1, Ptp4a1,
Ptpa, Ptpn1, Ptpn11, Ptpn12, Ptpn13, Ptpn14, Ptpn18, Ptpn2, Ptpn21, Ptpn22, Ptpn23, Ptpn3, Ptpn4, Ptpn6, Ptpn7, Ptpn9, Ptpra, Ptpre, Ptprg, Ptprj, Ptprs, Ptpru, Ptrh1, Ptrh2, Ptrhd1,
Pts, Pttg1, Pttg1ip, Puf60, Pum1, Pura, Purg, Pus1, Pus10, Pusl1, Pvalb, Pvr, Pwp1, Pwwp2a, Pwwp2b, Pwwp3a, Pxdc1, Pxk, Pxmp2, Pxmp4, Pxn, Pycard, Pycr1, Pycr2, Pygb,
Pygl, Pygo2, Pyroxd1, Pyroxd2, Qars1, Qdpr, Qki, Qpctl, Qrich1, Qrsl1, Qser1, Qsox1, Qsox2, Qtman, Qtrt1, Qtrt2, R3hcc1, R3hcc1l, Rab10, Rab11a, Rab11fip1, Rab11fip2, Rab11fip3, Rab12, Rab13
